Mechanical Allodynia
Homo sapiens, DisGeNET, all sources

UMLS: C2936719
Class: Sign or Symptom

Score 0.3 or more (84):
- IL1B (interleukin 1 beta)
- IL6 (interleukin 6)
- TNF (tumor necrosis factor)
- TRPV1 (transient receptor potential cation channel subfamily V member 1)
- NGF (nerve growth factor)
- TRPV4 (transient receptor potential cation channel subfamily V member 4)
- GFAP (glial fibrillary acidic protein)
- TRPA1 (transient receptor potential cation channel subfamily A member 1)
- GRIN2B (glutamate ionotropic receptor NMDA type subunit 2B)
- IL10 (interleukin 10)
- AIF1 (allograft inflammatory factor 1)
- GRIN1 (glutamate ionotropic receptor NMDA type subunit 1)
- HMGB1 (high mobility group box 1)
- CCL2 (C-C motif chemokine ligand 2)
- EDN1 (endothelin 1)
- OPRM1 (opioid receptor mu 1)
- MAPK1 (mitogen-activated protein kinase 1)
- PTGS2 (prostaglandin-endoperoxide synthase 2)
- TAC1 (tachykinin precursor 1)
- ADM (adrenomedullin)
- AGER (advanced glycosylation end-product specific receptor)
- CNR2 (cannabinoid receptor 2)
- IL1RN (interleukin 1 receptor antagonist)
- P2RX3 (purinergic receptor P2X 3)
- MAPK8 (mitogen-activated protein kinase 8)
- SLC12A5 (solute carrier family 12 member 5)
- AVP (arginine vasopressin)
- BDKRB2 (bradykinin receptor B2)
- GDNF (glial cell derived neurotrophic factor)
- HTR2A (5-hydroxytryptamine receptor 2A)
- NOS1 (nitric oxide synthase 1)
- NTF3 (neurotrophin 3)
- PDYN (prodynorphin)
- PRKCE (protein kinase C epsilon)
- MAPK3 (mitogen-activated protein kinase 3)
- PTGS1 (prostaglandin-endoperoxide synthase 1)
- THBD (thrombomodulin)
- MFN2 (mitofusin 2)
- AGT (angiotensinogen)
- ALOX12 (arachidonate 12-lipoxygenase, 12S type)
- ALOX5 (arachidonate 5-lipoxygenase)
- BDKRB1 (bradykinin receptor B1)
- CACNA2D1 (calcium voltage-gated channel auxiliary subunit alpha2delta 1)
- CALCA (calcitonin related polypeptide alpha)
- CAMK2A (calcium/calmodulin dependent protein kinase II alpha)
- CCKBR (cholecystokinin B receptor)
- CNR1 (cannabinoid receptor 1)
- COMT (catechol-O-methyltransferase)
- CRHR1 (corticotropin releasing hormone receptor 1)
- CSK (C-terminal Src kinase)
- DRD3 (dopamine receptor D3)
- FOS (Fos proto-oncogene, AP-1 transcription factor subunit)
- HOXD1 (homeobox D1)
- IGF1 (insulin like growth factor 1)
- IL1A (interleukin 1 alpha)
- CXCL8 (C-X-C motif chemokine ligand 8)
- INSR (insulin receptor)
- ITGA2 (integrin subunit alpha 2)
- KNG1 (kininogen 1)
- MC1R (melanocortin 1 receptor)
- MMP3 (matrix metallopeptidase 3)
- MPZ (myelin protein zero)
- NOS2 (nitric oxide synthase 2)
- TNFRSF11B (TNF receptor superfamily member 11b)
- PNOC (prepronociceptin)
- PRKCG (protein kinase C gamma)
- PRKCZ (protein kinase C zeta)
- MAPK7 (mitogen-activated protein kinase 7)
- MAPK9 (mitogen-activated protein kinase 9)
- PTGER1 (prostaglandin E receptor 1)
- PTHLH (parathyroid hormone like hormone)
- RAF1 (Raf-1 proto-oncogene, serine/threonine kinase)
- SCN10A (sodium voltage-gated channel alpha subunit 10)
- SPARC (secreted protein acidic and cysteine rich)
- SYN2 (synapsin II)
- TACR1 (tachykinin receptor 1)
- VIP (vasoactive intestinal peptide)
- CACNA1H (calcium voltage-gated channel subunit alpha1 H)
- CARTPT (CART prepropeptide)
- PROKR1 (prokineticin receptor 1)
- SCN11A (sodium voltage-gated channel alpha subunit 11)
- P2RX2 (purinergic receptor P2X 2)
- GAL (galanin and GMAP prepropeptide)
- PROK2 (prokineticin 2)

Score 0.1 to 0.3 (1):
BDNF

Score below 0.1, mostly text-mined (323):
ITIH4, STAT3, PRKCA, PRKCB, CXCL12, TLR4, PRRT2, CCR2, F2RL1, CXCL1, P2RX4, P2RX7, SIGMAR1, TRPM8, CYP17A1, IL17A, ITGAM, MMP9, PIK3CA, PIK3CB, PIK3CD, PIK3CG, FSCN1, CXCR4, NR1I2,
CXCL13, SLC52A1, SLC17A6, ACP3, ANK1, CXCR5, CASP3, CRK, MAPK14, CSF1R, DLG4, EPHB1, GJA1, HDAC2, HIF1A, CXCR2, ITGB2, MBP, MPO, MT-CO2, PDE2A, PRKAA1, PRKAA2, PRKAB1, MOK,
SETMAR, SLC1A2, SOAT1, SPR, SST, TBCA, AIMP2, ASIC3, GRAP2, AHSA1, MCF2L2, SIRT1, RNF19A, POLDIP2, PIEZO2, WNK1, DUSP26, METRN, IL33, NLRP3, RTL1, MTCO2P12, ASIC1, ADAM10, ADCYAP1,
ADCYAP1R1, ADRA1D, AGTR2, APLNR, APCS, AQP1, BMAL1, ARRB2, ARSD, BCL3, HCN2, CAST, CAV3, CD38, CD44, CD68, CDH1, CDK9, CEBPB, CHRNA1, ERCC8, CCR5, KLF6, CPA1, CREB1,
CRH, CSF3, CSH1, CSH2, CTSE, CTSS, CUX1, CX3CR1, CYBB, CYP19A1, DAO, ACE, DUSP1, DUSP2, EIF4E, ELANE, EPHB2, FABP5, FCGR3A, FCGR3B, FDPS, FES, FKBP4, FKBP5, GAD1,
GAD2, GFRA3, GHSR, GLA, GLI2, GRIA1, NR3C1, GRM2, GRM5, GRM7, HCLS1, HCRT, HGF, NRG1, HLA-C, HSPA9, HTR1A, HTR2B, IRF8, IFNA1, IFNA13, IFNB1, IL2, IL2RB, IL4,
IL4R, IL18, IRF3, IRF5, JAK2, KDR, SH2D1A, MMP2, MOG, NFKBIA, NOTCH1, NPPA, ODC1, OPRD1, REG3A, PIK3R1, PIP, PLA2G1B, POMC, PPP1CB, PPP1R1A, PRKD1, MAP2K7, PRSS3, PTGER2,
PTGER3, PTPN1, PTPN11, RAG1, RELA, BRD2, RPS6KB2, RRAS, CCL1, CX3CL1, SLC4A3, SLC5A5, SLC6A1, SLC12A2, SLC22A5, SLN, SNAP25, SOX10, SP1, SSTR2, ABCC8, SYT1, TAP2, TCF3, TCF21,
TH, TIMP1, TLR5, TMPRSS2, TNFRSF1B, TPT1, TRPC6, TTR, UMOD, VEGFA, VIM, WNT5A, YWHAZ, MZF1, H4C9, H4C1, H4C4, H4C6, H4C12, H4C11, H4C3, H4C8, H4C2, H4C5, H4C13,
H4C14, KHSRP, PSMG1, CDK5R1, ASAP2, APLN, SOCS3, XPR1, GPR55, NTN1, CLOCK, ISG15, IKBKE, HDAC6, HDAC5, NR1H3, SPAG11B, RAPGEF3, CARM1, PTGES3, FRS2, MRPS30, UTS2, PAPOLA, TMED10,
IL24, ADAMTS5, PSIP1, ANXA10, PDAP1, TUSC2, MGLL, NLRP1, NLGN1, SIRT2, JMJD6, TMED3, DDAH1, BACE1, IL17RA, FLRT3, PANX1, CLEC4E, SIGLEC7, MTBP, SETD2, CD274, ASAP1, KCNK9, TRPV2,
GDE1, TLR9, TREM2, ANO1, MTPAP, TMEM100, STAP2, ACKR3, SLC17A7, GJD2, ABHD6, HCN3, GORASP1, P2RY12, MAPKAP1, FSD1, CORO7, TRPM3, FSD1L, PTPN5, ORAI1, H4C16, GPR151, OR2AG1, PLB1,
TAFA4, TRPV3, TMED10P1, MIR143, MIR145, MIR155, MIR15A, MIR15B, MIR183, MIR19B1, MIR206, MIR219A1, MIR32, MIR17HG, MIR133B, MIR448, H4C15, MIR451A, SPAG11A, MIR539, TSL, H3P17, H3P22
